FMN binding
Homo sapiens, Harmonizome dataset GO Molecular Function Annotations 2023

Interacting selectively and non-covalently with FMN, flavin mononucleotide, the coenzyme or the prosthetic group of various flavoprotein oxidoreductase enzymes. (Gene Ontology, GO_0010181)

Link: http://amigo.geneontology.org/amigo/term/GO:0010181
Set type: molecular function
Association: gene-molecular function associations from curated gene annotations
Measurement: association by literature curation

Genes (11):
- DUS2 (dihydrouridine synthase 2)
- HAO1 (hydroxyacid oxidase 1)
- IYD (iodotyrosine deiodinase)
- MTRR (5-methyltetrahydrofolate-homocysteine methyltransferase reductase)
- NDOR1 (NADPH dependent diflavin oxidoreductase 1)
- NOS1 (nitric oxide synthase 1)
- NOS2 (nitric oxide synthase 2)
- NOS3 (nitric oxide synthase 3)
- PNPO (pyridoxamine 5'-phosphate oxidase)
- POR (cytochrome p450 oxidoreductase)
- PPCDC (phosphopantothenoylcysteine decarboxylase)
